Organism: Homo sapiens
Source: Comparative Toxicogenomics Database

Marker or mechanism genes (4):
- MEFV (MEFV innate immunity regulator, pyrin): PMID 27106250
- NLRP3 (NLR family pyrin domain containing 3): PMID 27106250
- NOD2 (nucleotide binding oligomerization domain containing 2): PMID 27106250
- PSTPIP1 (proline-serine-threonine phosphatase interacting protein 1): PMID 27106250

Disease: Acne Vulgaris
Identifier: MESH:D000152
